Organism: Mus musculus
Source: MSigDB 2026.2.Mm, GO cellular component

Members (183):
Acp1, Ajap1, Akap5, Alox15, Ank1, Ank2, Ap2a1, Ap2a2, Ap2b1, Ap2m1, Ap2s1, Aspscr1, Atp2a2, Atp2b1, Atp2c2, Baiap2, Birc2, C2cd2l, Cabp1, Cd2, Cdh1, Cdk16, Cgas, Chmp4b, Chmp4c,
Chmp7, Chuk, Cnp, Cnr2, Cyld, Cyth1, Diablo, Dlg1, Dnaja3, Drd4, Dsg1a, Dsg1b, Dsg1c, Dst, Dtna, Efcab7, Epb41, Epn3, Esyt2, Esyt3, Farp1, Fer, Fermt2, Fes, Fgfr3,
G6pd2, G6pdx, Gem, Gm2a, Gna11, Gna12, Gna13, Gna14, Gna15, Gnai1, Gnai2, Gnai3, Gnal, Gnao1, Gnaq, Gnas, Gnat1, Gnat2, Gnat3, Gnaz, Gnb1, Gnb2, Gnb3, Gnb4, Gnb5,
Gng10, Gng11, Gng12, Gng13, Gng14, Gng2, Gng3, Gng4, Gng5, Gng5c, Gng7, Gng8, Gngt1, Gngt2, Gphn, Gpr88, Hck, Htra2, Ikbkb, Iqce, Iqgap1, Jak1, Jak2, Jak3, Jup,
Kat2a, Kcnab1, Kcnab2, Kcnip1, Kit, Kras, Ldlrap1, Litaf, Loricrin, Lyn, Map2k2, Mapt, Mcf2l, Mien1, Msn, Myd88, Myh10, Myh9, Myo1f, Myzap, Ncf1, Nlrp10, Nphs2, Ntsr1, Osbpl2,
Pgm5, Pitpnm2, Pkp4, Plcd1, Plcd3, Plcd4, Plekha4, Ppp1r9b, Ppp3ca, Prmt8, Pten, Ptp4a1, Ptpn22, Ptpn3, Ptpn4, Ptpn7, Ptprc, Rab21, Racgap1, Rasa3, Rasgrp4, Rgs1, Rgs13, Rgs16, Rgs17,
Rgs18, Rgs19, Rgs2, Rgs20, Rgs21, Rgs4, Rgs5, Rgs8, Rhoa, Rnf31, Ryr1, Ryr2, S100a6, Samd10, Samd12, Shroom4, Slc4a1, Snx18, Snx5, Socs3, Spta1, Stac, Stac2, Stac3, Syap1,
Syt6, Tgm3, Th, Tirap, Traf2, Traf3, Traf5, Traf6

Gene list: GOCC_CYTOPLASMIC_SIDE_OF_PLASMA_MEMBRANE
cytoplasmic side of plasma membrane
Exact source: GO:0009898
